Novo Nordisk a/S Compound
Homo sapiens, Probes & Drugs

Targets (7):
- PTPRE (protein tyrosine phosphatase receptor type E): biochemical pActivity 4.48
- PTPN6 (protein tyrosine phosphatase non-receptor type 6): biochemical pActivity 4.1
- PTPRC (protein tyrosine phosphatase receptor type C): biochemical pActivity 4.31
- PTPRA (protein tyrosine phosphatase receptor type A): biochemical pActivity 4.05
- PTPRB (protein tyrosine phosphatase receptor type B): biochemical pActivity 4.77
- PTPN1 (protein tyrosine phosphatase non-receptor type 1): inhibitor; biochemical pActivity 4.85
- PTPN2 (protein tyrosine phosphatase non-receptor type 2): biochemical pActivity 4.85
